Organism: Canis lupus familiaris
Source: Gene Ontology annotations
Aspect: molecular function
Evidence codes: IBA biological aspect of ancestor; IEA electronic annotation

Genes annotated directly (4):
- CRTC2 (CREB regulated transcription coactivator 2): enables, IEA; IBA
- CRTC1 (CREB regulated transcription coactivator 1): enables, IEA; IBA
- LOC119864477 (CREB-regulated transcription coactivator 3-like): enables, IBA; IEA
- CRTC3 (CREB regulated transcription coactivator 3): enables, IEA; IBA

Genes annotated directly: enables, IEA (4):
ATF2, ATF4, DDIT3, SIK1

GO term: cAMP response element binding protein binding
Binding to a cAMP response element binding protein (a CREB protein).
Identifier: GO:0008140
Synonyms: 3',5' cAMP response element binding protein binding; 3',5'-cAMP response element binding protein binding; adenosine 3',5'-cyclophosphate response element binding protein binding; CREB binding; cyclic AMP response element binding protein binding
Parent terms: is a DNA-binding transcription factor binding
